# WDR77

Organism: Homo sapiens
Source: Harmonizome dataset Pathway Commons Protein-Protein Interactions
Set type: interacting protein
Association: protein-protein associations from low-throughput or high-throughput protein-protein interaction data
Measurement: association by data aggregation

WD repeat domain 77. WDR77 is a component of the 20S PRMT5 (MIM 604045)-containing methyltransferase complex, which modifies specific arginines to dimethylarginines in several spliceosomal Sm proteins (see MIM 601061). This modification targets Sm proteins to the survival of motor neurons (SMN) complex (see MIM 600354) for assembly into small nuclear ribonucleoprotein core particles (Friesen et al., 2002 [PubMed 11756452]).[supplied by OMIM, Mar 2008] (NCBI Entrez Gene Database, 79084)

Genes (1494):
MYH10, PRDX3, PPP6C, SF3B3, RPS7, XPOT, BRIX1, TSR2, DSP, GNAI3, DAZAP1, PRDX4, RPS6KA1, FASN, TRIP13, C8orf33, NUDT1, CTPS2, RNH1, PTK2B, PSMB5, S100A16, ATP6V1B2, ASB15, FTSJ3,
CDK3, ATP2B2, CLTB, CDK13, HP1BP3, DSG4, HSP90AA4P, MBD2, USP15, ATP6V1H, CTNNBL1, EIF2AK4, FBL, TTC27, SFXN3, KPNA2, NDUFA5, H4C6, HNRNPH1, C18orf32, TCOF1, PLA2G12A, TTBK2, FLNB, PPT1,
AIMP1, GYS1, SLC25A1, TRIM21, ENO1, SEC16A, CFL1, MYBBP1A, KHDRBS2, FGD6, EIF2AK2, P4HA2, THOC6, TEX10, LBR, KHDRBS1, DAP3, SDC3, EGFR, HNRNPAB, KIF5A, RPLP0, WDR26, TIA1, HSPA4L,
RAB1A, PDCD5, H1-10, RAB33B, DHX9, DEK, TUBG1, WWOX, KRT6A, CNOT10, HYOU1, IDH2, SPTAN1, TUBA3C, DNM3, SF3A1, PSMC3, DYNC1LI1, STBD1, HCFC1, PSMD14, KRT2, RPLP1, DHCR7, COA6,
RPS10P5, POLR1A, GTF3C2, ACACA, CYRIB, OGDHL, PLK1, KEAP1, AGO3, PLS3, HPRT1, H2AC4, RPL7, HNRNPCL1, PAIP2, AASS, ACTBL2, PDCD6, PABPN1, PIK3C2B, GART, BUB3, NKRF, H1-0, ENO2,
QARS, KRT17, SNRPE, RPS25, NXF1, CKB, PRPF19, ILF2, GEMIN4, GUCY2F, ATP6V1G2, ABCB7, H3C2, SCFD2, H3-3A, CSE1L, PSMD4, LDHB, GALK1, AGO1, WEE1, NPM1, SERPINB2, NIBAN1, RANBP9,
CALR, DNAJA3, F7, MAGED1, RCN1, HADHB, PAN2, GTF3C3, NUDT21, HNRNPD, GRK2, HNRNPA3, BZW2, PFN1, RPS6KA3, SUN2, UBR5, LRP11, ACTN4, DGKG, IPO9, EEF1D, ACTC1, CWC27, SNX18,
ATG16L1, POLR2E, CCT7, CWC22, WDR5, ERLIN1, FTO, ARHGAP12, RPS14, IRGQ, TUBB3, EBNA1BP2, KCNH2, PSMB3, MOV10, PIK3R3, IGF2BP2, ALDH2, H1-1, ATP5MF, NIF3L1, SH2D5, GFAP, RPS17, SIRT1,
RBM10, SRPK2, RPL23A, ATL3, NIP7, COPRS, H2AX, TUFM, RAB11FIP5, EPS15L1, PRMT5, LRRC59, RPS8, LDHA, CNN3, ANXA1, RSL1D1, CCT4, PTCH2, ARHGAP20, CNGA3, SEC24B, CSK, PHF5A, BCAS2,
MYH9, KRT85, ARR3, ILF3, NKTR, UQCRC2, LONP1, XPO4, ARL1, TSR1, DOCK4, AHCY, AGK, CCN1, SH3PXD2A, RPS10, MPP2, SMAD1, SNRPA, CLGN, PRRC2C, EPPK1, H2AC7, C1orf35, CDK7,
RPL8, GAR1, MAX, OXA1L, CAPN2, TRAP1, RPS15A, EIF3F, RPS27, SQOR, PSMD11, DCTN2, SSB, DHX57, HNRNPA0, HELLS, UBE2F, COPG2, AP3M1, DIAPH1, DNAJC10, PFKL, WDFY3, GSTP1, YAE1,
DDX1, PPA2, GAB1, TENM3, TIAL1, NAA10, MAGOH, BCL2L2-PABPN1, MYO1C, ZNF207, SUCLA2, ZNF638, STRAP, KCNAB1, PPP1CA, RPL29, GIT1, PSMA5, TARBP2, ZMPSTE24, SPINDOC, RBM14, DBN1, APEH, PIK3R1,
APOBEC3B, RNGTT, EIF6, CHD4, RRP1, RPL26L1, RNPS1, APEX1, P4HB, PRKAA1, OTULINL, RTRAF, NFKB1, XRCC4, RAB39A, RFC5, KIF3A, DPY30, DCD, ROCK1, EXOSC9, PWP1, CTPS1, HSPA1B, ALYREF,
AHNAK, HNRNPC, PPP5C, SMARCC1, MTOR, ACLY, SNRPD3, RPL26, SPTBN1, CSNK1A1L, SCML1, LLGL1, ERLIN2, KMT2B, RPL37A, CUL4B, POLR1F, GAB2, RPS6, FLCN, KRT31, TEFM, AP1B1, ARPC5, DICER1,
PDCD1, GRSF1, MAP1B, MCCC2, PTPN11, SAMHD1, GTF2F1, TTYH2, U2SURP, USP12, DIMT1, TPI1, TAGLN2, CDIPT, SNRPD1, LRP1B, ATP5PO, RICTOR, SOS2, RPS4X, PIP4K2C, PSMD13, EIF5A2, KBTBD6, QKI,
PDCD6IP, CYRIA, AGO2, PRP4K, EIF4G3, HNRNPM, RAF1, PPP2CA, HNRNPK, GNAI2, GPKOW, HSPA1L, CBX5, HNRNPA2B1, EXOSC3, NOMO1, SHOC2, SMARCA4, FAM91A1, NOC3L, PRMT1, POLE, JAK1, IRS2, ALAD,
LGALS7B, GTF3C4, AP3S1, SERPINB3, KRT5, ATP4A, H2AC21, NCSTN, EIF5A, MCM5, HUWE1, IPO13, ZWILCH, LANCL1, LRRC4, SLC3A2, YWHAQ, M6PR, SNRPB2, RPS11, RPS6KA2, CLPX, RPL27, BCKDHA, CBS,
KRT78, SEC24C, DLD, UBA52, IDH3A, DYNLL1, ZC3H18, SSBP1, IGHG2, NAP1L1, ANK2, GPATCH8, PLOD1, RPS16, PPIL1, INPPL1, NOLC1, CNOT11, TAF15, ENY2, AGPAT5, HIGD1A, TXN, RPN2, COPS7A,
CPNE8, NSUN2, CTSD, GNAL, ACTG1, DDX3X, ESYT2, PSMB4, GNA12, ASH2L, AAK1, RPS18, DNAJB1, STRBP, HDLBP, CCT2, MAP3K14, ATP2B1, SARS1, RPL15, SART3, MYO1E, RFC3, ARF1, DLAT,
RPS24, GAREM1, LRPPRC, FUS, CALM1, HNRNPL, RBM34, MRPS5, EPDR1, KRT16, ANXA7, BAG2, RPS5, SMURF1, PSMA3, AP3B1, PPP3CB, ECH1, HAT1, RRS1, ETFA, RUVBL1, TUBA1B, ARHGEF6, PIK3CB,
DOK7, MAP4K3, PSMA7, GRK3, H1-3, IDH1, ZNF510, NUP88, EEF1A2, RPL4, CPT1A, SYNJ1, CSNK2A2, GNL3, TRRAP, GSN, MAPKAP1, MRPS34, BABAM2, CBLB, YTHDC2, RCC1, PFKP, HDAC1, EIF3E,
OTUD4, NSMAF, YWHAH, LPCAT1, IGKV1-5, AZGP1, WDR6, CAPZA1, COPB1, POLR1G, PTPN12, RBM5, VANGL1, NCAPG, GRWD1, RPL6, LUC7L2, SF1, HSP90B1, PUF60, GID8, EEF2, KTN1, MARS1, LCP1,
MAP3K1, TGM3, PSMB6, SCAMP3, PSPC1, ALDH3A2, RPL3, KPNB1, RPL30, HADHA, GANAB, DDX5, TMEM33, KCTD12, IPO4, ACOT8, VSIG8, GTF2F2, SPIN3, MYO1F, SLC25A22, SRSF7, SRSF4, CBR3, KRT71,
DNM1L, HSPA6, RPS26, AKAP8L, S100A9, PSMA4, RPN1, IQGAP3, PTPN14, SETD1A, RPS9, MTA2, SRP14, GABARAPL1, EIF3I, DNAJB11, OGDH, HACL2, SIRPA, ALDH18A1, PRKCI, AGL, RPS3A, CRKL, CUL2,
DDX52, MYCBP, POLR1C, PSMA6, IMMT, SNRPC, KRT13, H2BC21, HACD3, CSTB, PRDX1, AHSA1, HSP90AA1, HARS1, RPL12, SOS1, EIF4A2, GEMIN2, GM2A, ZNF326, RPS2, HSPB1, PHF14, DGKE, SERPINB13,
TPP1, AFG3L2, PTCD3, EZR, TRA2A, BAG4, NUP214, SUPT16H, EIF4G1, RBBP4, PSME4, RPL22, MRPS27, PIP, EMD, DDX17, HSP90AA2P, SLIT2, RPL28, SLK, DPM1, H2AC6, ARHGEF7, EPRS1, CBL,
IKBKG, ARHGAP4, U2AF2, AARS1, CAD, NOP56, DOCK8, RAE1, RCN2, PCMT1, NUMA1, NOP2, DSG1, HNRNPUL1, ATP6V1A, PQBP1, TUBA1C, CDC37, UBE3C, DHCR24, C1QBP, XPO5, MOB1A, ARHGEF12, IPO5,
EXOSC4, EIF3L, PRR5, COPB2, KRT76, CYFIP2, RNPEP, RPL35, KIF5B, SF3B1, PRPF31, WDR44, H2BC17, CAMK2D, DOCK5, PDCL3, WDR62, DHX15, TUBAL3, SLC25A6, ODR4, PKP1, MCM6, USP24, PLEC,
H2BC13, GTPBP4, ERCC3, SSR1, SMARCB1, SSR4, RPL10, QRICH2, CHTF18, ZRANB2, MRPS16, ATXN10, PGAM5, ACTL6A, PLOD3, IARS1, LRP4, CHUK, SET, HNRNPF, PSMB1, TMC1, RFC2, CXXC1, SPIN1,
GEMIN7, CSNK2B, RBBP6, ZNF121, CBX1, SMC1A, PTBP1, STAT3, AGER, CENPF, H2AC20, CD2AP, NAP1L4, RPL21, ATP5F1C, SLAIN2, IMPDH2, RPL17, GABARAPL2, SAP30BP, PAK5, MCM2, MCM4, CTNND1, ATP2B4,
GRPEL1, XRN2, IRS1, SPTLC1, EIF4A3, CCT8, MYC, LGALS3BP, GNAS, YES1, IRAK1, SF3B4, KRT14, LSM3, NAF1, UBL4A, SKP1, CPSF6, SQSTM1, AR, ZYX, PRKCZ, TNPO1, FAU, PDE4D,
ACTN3, RAD50, LIN7A, KHSRP, DPYSL2, GNAT3, MATR3, LMAN2, EXOSC1, H2AZ2, PSIP1, UBE2Q2, NSF, KRT82, RPL10L, LGMN, ASS1, SRSF2, PSMB2, SMARCC2, HSPE1, CDK1, PHKA2, SRSF11, STAT1,
WIPF3, AP2B1, UBA5, EPB41L3, RAB3GAP2, SRPRA, PRDX6, MYH1, MSH6, TARDBP, CARS1, RBM4B, HSPA5, YWHAZ, MCM7, IGBP1, SCYL2, CYP4Z2P, NUP153, DDX24, TTN, COPS8, HSPA12A, HDAC2, TAB1,
KRT24, MYSM1, PPP2CB, GTF2I, CAPZB, TFG, ACADM, TMEM160, PLS1, OLA1, CEPT1, DPF2, SEC23B, HLA-B, VDAC2, EPB41L2, XRCC6, RPL11, PSMD2, KIF26A, VTN, ANKFY1, POLR2J, PPIA, RANBP2,
CSN2, PRR4, SFPQ, SDHA, MTREX, SNRPB, UBR2, LSM11, HNRNPDL, SYNCRIP, UBA7, WDR11, DNAJB6, KANK1, DMD, ATP1A1, XRN1, RAB15, SNRPF, CTDP1, DBT, RPL38, ASAP1, SLC25A24, PURA,
IPO8, DDX21, ACIN1, BCR, KARS1, THRAP3, SUCLG1, NCKAP1L, DOK1, KRT9, DUT, COPA, RPS3, PRKAG1, SNRNP70, ATG3, MAP4K5, AFDN, PSMC6, SEC63, CHTOP, CSNK2A1, TOP1, DCAF8, PCBD1,
RBM39, PPM1B, NBR1, SNRNP200, FLG2, GNAO1, HUNK, MRPS22, TAF2, SMC4, DLST, RPS27L, GRB2, PRKCD, TUBB1, H2AZ1, YBX3, RRM1, HGS, DCAF1, SFN, OPLAH, NEDD4, SCCPDH, PPP2R1A,
VARS1, POF1B, PPP1CB, S100A11, GMPS, PGK1, GLA, UNC80, POLR2A, HNRNPR, ATP2A1, SLC7A5, ATR, CLTA, TGM1, MACROH2A1, DGKH, EEF1G, CCT5, CAT, KRT75, WIPF1, INA, PCCB, ATP1A3,
STIP1, RNMT, PCCA, NOM1, ATG4B, RFC1, TRIM28, FAF2, GARS1, RPS20, ATAD3A, TECR, KRT1, PARP1, STK38L, PCBP2, PSMC5, FLNA, TNRC6B, TMPO, HEATR3, CSRP1, MCM3, GABARAP, RPL19,
RPL18, ERGIC3, MLLT3, TBC1D2B, GPI, KRT80, MDH2, HSDL2, VCP, POLD1, EXOC5, PNN, ARRB1, NUDT16L1, TRIM45, MYO9A, CARD9, PGAM2, SERPINB8, CALML5, GCN1, CSTF3, CUL3, RBMXL2, GFPT2,
SMC2, GNA13, SLC1A5, PELO, FBXW7, RANGAP1, ARG1, FBXL13, CYFIP1, RPS23, TOP2A, EP400, RPS12, CORO7, RUVBL2, SEC24A, MTHFD1, PSMD1, SLC25A5, ATP1A2, AP3D1, SLC25A3, HNRNPH3, PSMA2, AP2A2,
GCDH, SNRNP27, CNOT3, KRT6C, ALB, TUBB2A, NIPSNAP2, PLCG1, PHGDH, POLR2H, RPA1, ARHGAP32, IKBKB, TIMM50, STXBP2, RPL10A, ZBTB1, TUBB4B, TUBA4A, KRT4, CALD1, SERPINH1, CCT3, NDUFS3, ALDH1B1,
DKC1, IKBIP, TMED10, PTPN18, AAMP, SRSF1, NDUFA8, XPO1, CPSF1, EXOSC10, U2AF1, MYL12B, SMN2, ATP2A3, SRRT, COPS4, WASL, UBB, PSTPIP2, GEMIN6, DDX20, EFTUD2, OTOP2, ATP5MG, TSG101,
COXFA4, TNPO2, DYNC1I2, PDXK, PPP2R2B, DNAJB5, H2BC7, TRMT1L, ADK, PIP4K2A, APLP1, ACTN2, CHI3L1, RPL36, MAP3K7, CDK4, IRS4, FAR1, TMOD3, RPS15, ELMO2, SLC25A13, PPM1A, PFN2, CLTCL1,
IGHM, ATAD3B, PTGES2, ACTA1, H2AC14, DHX36, CTSA, POTEKP, ARRB2, SRSF3, SURF4, ACAT1, EIF2B4, TEC, BSN, MRPS23, RCC2, HNF4A, TRPV4, RADIL, EIF4B, RO60, LRRC15, KLC1, MLF2,
KRT10, ATP5ME, RPL23, LETM2, CPA1, IPO7, EEF1B2, HSP90AB1, LMNA, KYAT3, H2AC19, PLAA, FBXO6, SMYD1, KRT3, ABCD1, UBC, MYOCD, ALDOC, KRT33B, PIK3CA, ELP1, PIK3R2, CTTN, TUBGCP2,
VPS35, ACOX1, SAG, ELAVL1, NCKAP1, PDIA3, DNAAF4, DDB1, RPL31, CCT6A, H2AC13, HNRNPU, EXOSC2, PYGL, ATP5F1B, DGKZ, RPL13, HNRNPA1, PTPRJ, CTNNA1, LYAR, PRDX2, CUL5, PFKFB3, RBFA,
NUP93, DSC2, STXBP5, PDHB, POLR1B, PIK3C2A, EIF3H, ZC3H4, RPL7L1, POLR2B, LSM2, RPL13A, SF3B2, ATP2A2, SHC1, COPG1, PTGES3, H1-2, BAG6, PIK3AP1, PLIN3, POFUT2, NONO, DDOST, GAPDH,
S100A8, YWHAE, YTHDF2, CLIC1, VAV3, BCLAF1, TUBA8, PLRG1, PSMC4, TPM4, FKBP8, OAT, HSPA7, PSMD12, GPC4, EIF3D, NDUFS2, MTPN, BOLA2, LRRC8C, FNIP1, FDFT1, PABPC3, UBA1, CANX,
SNRPG, SLC25A12, ATP2B3, DGAT2L7P, NDUFS1, ANXA4, ARHGAP17, ARAP1, KRT35, HSPH1, PPA1, H2AB1, SERBP1, PRPF39, SLC25A11, PPP2R2A, AMPD1, PPP1R8, VIM, SH3PXD2B, MSH2, MYO5C, RPTN, ZNF281, SEC13,
HSPA4, TUBA1A, ACTN1, PHB1, ACTG2, CYP2C8, RTCB, PSME3, DYNC1H1, ARF4, MYO9B, RAN, G3BP2, HSP90AB4P, HSP90AB2P, HASPIN, ATAD3C, ATG7, QPCTL, G3BP1, RPL35A, MOGS, KRT77, PRH2, CPNE1,
TBC1D15, PPP1R12A, CCND1, XPO7, ALDH9A1, COLGALT1, RPF2, CUL4A, CAP1, LARP1, QPCT, RPL7A, CARM1, DNM1, PSMD7, PAICS, SRSF5, LPCAT2, ARPC5L, USP46, EIF4ENIF1, PSMC2, TUT4, HSPA9, RPL18A,
AKAP8, DNAJA1, LARS1, RCBTB1, SAP18, HSD17B10, HSPD1, SRRM1, WDR45B, CIRBP, SRRM2, SCYL1, LEO1, SMARCA5, ESYT1, PRKDC, THOC1, RPS19, GLUD1, RANBP6, PLA1A, TOE1, PSMC1, MEN1, FRS2,
NME1, HNRNPH2, SUZ12, GYG1, EWSR1, RBM28, PSMD3, DNAJC9, KCTD3, RAB7A, NCOA7, CAPZA2, SDHB, RFC4, BACH2, CAND1, RPLP2, STK38, IQGAP2, TNRC6A, NOP10, SERPINB4, ZC3HAV1L, RBBP5, MPRIP,
P4HA1, ARHGEF11, RPL34, COPE, RDX, RPP30, TARS1, FBXW8, AP3B2, EEF1A1, H3C15, DNM2, PIP4K2B, AQR, GPC6, NUP133, NCBP1, RPL5, PSMD6, MYL6, NRDC, CDC5L, NIPSNAP1, PHB2, SLC25A10,
WBP2, IGF2BP1, ACTB, ARHGAP21, KRT6B, RGS3, NACA, KPNA4, RPL27A, STAMBP, KIRREL1, ARHGEF2, MSH3, ATP5F1A, PRPF8, PDIA6, TUBB8, EIF4A1, TUBB4A, ATAD1, DHX30, ALDH1L2, POLR2C, CDSN, AIFM1,
SH3BP1, DYNC1LI2, PDHA1, ITGB2, WIPF2, KRR1, SNRPD2, RPL24, XRCC5, TF, NEK9, POLR1E, CLNS1A, ANXA2, TUBB, ILKAP, PKM, NISCH, FLNC, IGF2BP3, RPL14, AP2A1, PABPC1, LIMA1, GMPPA,
ASAP2, PRPH, GAREM2, GTF3C1, ERH, CKAP4, ERRFI1, CADM1, ATP1A4, EIF3B, DNAJA2, CSTA, FANCD2, YWHAG, EIF2B2, GFPT1, PTS, PRPF6, MMS19, CAPN1, WDR82, PRKACB, PPP1CC, SLC7A9, YBX1,
PRKACA, JUP, PEBP1, PRPF38B, GEMIN5, RARS1, CLTC, DNAH3, DARS1, HTATSF1, TCP1, PACS1, TSLIG3A, SEC61A1, POLR2D, MIF, EPB41L1, NUCLEOLIN, SRSF10, MRPS15, PSMA1, PABPC4, PCBP1, IDH3B, HSD17B4,
IDH3G, RPS13, TBC1D4, SCOC, YWHAB, HAX1, DHRS2, NUP210, KIF2C, AGO4, DDX27, ACTA2, MAPK1, CSDE1, SEC23A, NKX3-1, HSPA8, KIF5C, WASHC5

Link: http://www.ncbi.nlm.nih.gov/gene/79084
